Transcription factor: NR1I3 (nuclear receptor subfamily 1 group I member 3)
Species: Homo sapiens
Database: TFLink, small-scale evidence

Targets (5):
- SULT2A1 (sulfotransferase family 2A member 1): inferred by curator [IntAct_via_DoRothEA]; PMID 23211525, 24234451
- UGT1A1 (UDP glucuronosyltransferase family 1 member A1): electrophoretic mobility shift assay, inferred by curator [HTRI, TRRUST]; PMID 29087512, 22900683, 11343253, 18172616
- CYP2C9 (cytochrome P450 family 2 subfamily C member 9): inferred by curator [TRRUST]; PMID 16749864, 15919766, 29087512
- CYP2C19 (cytochrome P450 family 2 subfamily C member 19): electrophoretic mobility shift assay, inferred by curator [HTRI]; PMID 12869636, 22900683
- CYP2B6 (cytochrome P450 family 2 subfamily B member 6): inferred by curator [TRRUST]; PMID 29087512, 19702527, 19928584
